Disease: latent autoimmune diabetes in adults
Species: Xenopus tropicalis
Database: Alliance of Genome Resources disease annotations
Description: A type 1 diabetes mellitus that is characterized by a less intensive autoimmune process, highly variable β-cell destruction, different degrees of insulin resistance and heterogeneous titre and pattern of islet autoantibody, sharing features with both type 1 and type 2 diabetes mellitus.
Identifier: DOID:0080846
Synonyms: diabetes mellitus type 1.5; LADA; LADA, latent autoimmune diabetes in adults; latent autoimmune diabetes of adults; type 1.5 diabetes
Parent terms: is a type 1 diabetes mellitus
Evidence codes: IEA electronic annotation

Associated genes (1):
- ctla4 (cytotoxic T-lymphocyte associated protein 4): implicated via orthology, IEA based on CTLA4 (Hsa)
